Organism: Homo sapiens
Source: Harmonizome dataset PFOCR Pathway Figure Associations 2024
Set type: pathway
Association: protein-pathway associations extracted from figures in published literature
Measurement: association by literature curation

Genes (10):
- HBEGF (heparin binding EGF like growth factor)
- NRG4 (neuregulin 4)
- TGFA (transforming growth factor alpha)
- NRG3 (neuregulin 3)
- NRG1 (neuregulin 1)
- EREG (epiregulin)
- AREG (amphiregulin)
- NRG2 (neuregulin 2)
- EGF (epidermal growth factor)
- EGFR (epidermal growth factor receptor)

Gene list: PMC2994209__F1
HER receptors and their ligands (Pathway Figure Optical Character Recognition, )
Study: PMC2994209
Link: https://pfocr.wikipathways.org/figures/PMC2994209__F1.html
